Gene list: PMC2527015-1471-2407-8-229-S1.xls-2h Up sig-Gene Symbol
Species: Homo sapiens
Database: Enrichr library Rummagene signatures
Study: PMC2527015
Set type: gene sets mined from supplementary tables of open-access papers
Resource: https://rummagene.com/

Labelled up (77):
- NR4A2 (nuclear receptor subfamily 4 group A member 2)
- DEDD2 (death effector domain containing 2)
- EGR2 (early growth response 2)
- PCF11 (PCF11 cleavage and polyadenylation factor subunit)
- HSPB8 (heat shock protein family B (small) member 8)
- PRDM1 (PR/SET domain 1)
- STX5 (syntaxin 5)
- ARL14 (ARF like GTPase 14)
- ATF3 (activating transcription factor 3)
- CSRNP1 (cysteine and serine rich nuclear protein 1)
- EGR1 (early growth response 1)
- PPP1R15A (protein phosphatase 1 regulatory subunit 15A)
- HSPA1A (heat shock protein family A (Hsp70) member 1A)
- DUSP1 (dual specificity phosphatase 1)
- ZNF394 (zinc finger protein 394)
- EIF5 (eukaryotic translation initiation factor 5)
- HSPA1L (heat shock protein family A (Hsp70) member 1 like)
- FOSB (FosB proto-oncogene, AP-1 transcription factor subunit)
- CXCL2 (C-X-C motif chemokine ligand 2)
- GADD45B (growth arrest and DNA damage inducible beta)
- MYLIP (myosin regulatory light chain interacting protein)
- FOS (Fos proto-oncogene, AP-1 transcription factor subunit)
- CCNL1 (cyclin L1)
- KHDC4 (KH domain containing 4, pre-mRNA splicing factor)
- DNAJB1 (DnaJ heat shock protein family (Hsp40) member B1)
- ARID5B (AT-rich interaction domain 5B)
- NFKBIZ (NFKB inhibitor zeta)
- CYP1A1 (cytochrome P450 family 1 subfamily A member 1)
- CITED2 (Cbp/p300 interacting transactivator with ED-rich tail 2)
- SEC31A (SEC31 homolog A, COPII component)
- DNAJA4 (DnaJ heat shock protein family (Hsp40) member A4)
- ZFP36 (ZFP36 zinc finger CCCH-type)
- EIF1 (eukaryotic translation initiation factor 1)
- PHLDA1 (pleckstrin homology like domain family A member 1)
- CLU (clusterin)
- KLF4 (KLF transcription factor 4)
- JMJD1C (jumonji domain containing 1C)
- H3-5 (H3.5 histone)
- ZNF473 (zinc finger protein 473)
- BAG3 (BAG cochaperone 3)
- DUSP2 (dual specificity phosphatase 2)
- JUN (Jun proto-oncogene, AP-1 transcription factor subunit)
- BCL6 (BCL6 transcription repressor)
- TSC22D3 (TSC22 domain family member 3)
- GEM (GTP binding protein overexpressed in skeletal muscle)
- DNAJA1 (DnaJ heat shock protein family (Hsp40) member A1)
- CXCL3 (C-X-C motif chemokine ligand 3)
- DDIT3 (DNA damage inducible transcript 3)
- DNAJB4 (DnaJ heat shock protein family (Hsp40) member B4)
- CLK1 (CDC like kinase 1)
- RNF39 (ring finger protein 39)
- CHAC1 (ChaC glutathione specific gamma-glutamylcyclotransferase 1)
- CBX4 (chromobox 4)
- SOCS3 (suppressor of cytokine signaling 3)
- SESN2 (sestrin 2)
- H3-3A (H3.3 histone A)
- JMJD6 (jumonji domain containing 6, arginine demethylase and lysine hydroxylase)
- HSPA1B (heat shock protein family A (Hsp70) member 1B)
- ZC3H12A (zinc finger CCCH-type containing 12A)
- MMP3 (matrix metallopeptidase 3)
- IER2 (immediate early response 2)
- KBTBD8 (kelch repeat and BTB domain containing 8)
- MKKS (MKKS centrosomal shuttling protein)
- NFIL3 (nuclear factor, interleukin 3 regulated)
- ANKRD37 (ankyrin repeat domain 37)
- CXCL1 (C-X-C motif chemokine ligand 1)
- MXD1 (MAX dimerization protein 1)
- USPL1 (ubiquitin specific peptidase like 1)
- HSPH1 (heat shock protein family H (Hsp110) member 1)
- ID2 (inhibitor of DNA binding 2)
- STC2 (stanniocalcin 2)
- CRYAB (crystallin alpha B)
- TENT5A (terminal nucleotidyltransferase 5A)
- LRIF1 (ligand dependent nuclear receptor interacting factor 1)
- EPC1 (enhancer of polycomb 1)
- PPP1R10 (protein phosphatase 1 regulatory subunit 10)
- ZFAND2A (zinc finger AN1-type containing 2A)
